Organism: Homo sapiens
Source: Rat Genome Database disease ontology annotations
Evidence codes: IAGP association of genotype and phenotype

Genes annotated directly (1):
- FCN3 (ficolin 3): IAGP from ClinVar; IAGP from OMIM; IAGP from ClinVar PMID:25741868

Disease: Immunodeficiency due to Ficolin 3 Deficiency
Identifier: DOID:9003220
Synonyms: FCN3 Deficiency; FCN3-RELATED CONDITION; Ficolin 3 Deficiency; IMMUNODEFICIENCY DUE TO FICOLIN3 DEFICIENCY; LCAPD3; LECTIN COMPLEMENT ACTIVATION PATHWAY, DEFECT IN, 3
Parent terms: is a Lectin Complement Activation Pathway Defects
